Organism: Mus musculus
Source: MSigDB 2026.2.Mm, Mammalian Phenotype Ontology

Members (620):
Ptger1, Pcsk2, Oat, Slc5a1, Th, Gulo, Dmbx1, Selenom, Nr4a2, Tnni3k, Gata4, Ffar1, Adipor1, Gpr142, Ifngr1, Gt(ROSA)26Sor, Rbms1, Tut4, Gm2044, Nos3, Gstk1, Akt1, Onecut1, Tgfb1, Slc2a2,
Trpc5, Prdx3, Camkk2, Arrdc3, Cdkn2c, Ghr, Scd1, Kiss1r, Nsmf, Pnpla2, Esr2, Chd7, Cyp11b2, Pappa, Gdap2, Kdm3b, Otx1, Ces1d, Dgat1, Fabp4, Adipor2, Nr2f2, Mir22, Adcy3, Apoa2,
Ttr, Elovl6, Ghrh, Atm, Stub1, Pax6, Cpeb3, Hmga1, Abhd6, Hsd11b2, Nfe2l1, Or12d17, Ppargc1a, Arv1, Agpat1, Sra1, Mapk8, Glp1r, Ucp2, Prxl2a, Prkag2, Tph1, Gcgr, Gna11, Gpr26,
Prkab1, Hmx3, Ins2, Chrm3, Gnas, Cdo1, Inpp5k, Mfn2, Cand2, Slc6a19, Irs2, Reep1, Mark2, Dio3, Zbtb20, Cd36, Crybb2, Edn2, Timp1, Igfbp3, Gabrb1, Hnf1a, Lipc, Ifitm1, Trim37,
Prss57, Dok1, Jak1, Ar, Sgta, Tac2, Pla2g1b, Abca1, Pou1f1, Csnk1g2, Bag3, Slc35d3, Ctcf, Agtr1a, Rbm4, Fgf21, Dsg3, Sox3, Cebpa, Cd38, Gpr68, Ptger3, Sidt2, Slc16a2, Retnla,
Akt2, Bloc1s4, Npas2, Slc25a12, Ccl2, Egr1, Slc9b2, Gramd1b, G0s2, Akr1b7, Il1b, Ap3d1, Crtc2, Lcn2, Bscl2, Por, Ctsl, Nr3c1, Itprid2, Bicra, Acss1, Wfs1, Gsk3b, Safb, Mapk8ip1,
Avpr1b, Foxe1, Actb, Pts, Uchl1, Dcaf11, Slc19a2, Igsf1, Mgll, Igf1, Hpn, Sgms1, Pcsk1, Ccdc80, Acvr2a, Chga, Dtnbp1, Zscan10, Lpin1, Manf, Slc7a11, Pask, Ncor1, Opa3, Chgb,
Pdx1, Crbn, Cers6, Egln3, Ucn3, Phpt1, Vps54, Sst, Zmym2, Bmal1, Mark3, Mex3c, St3gal4, Csf1, Mpc2, Lrtm2, Bloc1s5, Prlr, Amh, Ffar2, Erbb3, Ankrd11, Tpst2, Sertad2, Prop1,
Cav1, Clic5, Sirt1, Adra1b, Qrfp, Ccdc3, Tmem263, Slc25a13, Scg5, Trpv4, Scnn1b, Kdm5b, Tgm2, Cacna1c, Oma1, Rtl4, Ahsg, Hmgn1, Col5a3, Prokr2, Inha, Mitf, Gck, Plscr3, Bcat2,
Gpam, Phox2a, Acvrl1, Sec61a1, Crtc1, Hnf1b, Pbx4, Sik2, Gpr27, Ldlr, Ube2q1, B4galt1, Rab27b, Ucp1, Sri, Phf6, Nmur2, Smpd3, Nnt, Jmjd8, Hrh1, Brdt, Rab27a, Hsd11b1, Lgals12,
Lhx3, Usp26, Ncf2, Scn4a, Ptpn11, Nr2c2, Slc18a2, Pnpla7, Eif2s1, Socs3, Pah, Srgap3, Pdyn, Armc5, Mir205, Ncoa1, Gcnt4, Disc1, Slc17a9, Gys2, Tsc22d3, Hps1, Cdkal1, Slc30a10, Drd2,
Vip, Tiparp, Igf2bp2, Zfhx3, Slurp1, Fabp5, Kbtbd2, Ly6e, Lif, Tlr4, Fshr, Galc, Ikbke, Alkbh7, Kl, Duox2, Mtor, Trh, Bnc1, Pitx2, Gatm, Tnf, Gprc6a, Lyst, Gcg,
Dhh, Ip6k1, Nmu, Rln3, Cxcr2, Nhlh2, Dnajc12, Gramd1c, C1qtnf5, Foxo6, Plin2, Clock, Ap1g1, Jund, Gpd2, Hmgn3, Tcirg1, Gnrh1, Mecp2, Galnt3, Nenf, Tnks, Thrb, Thra, Ntrk2,
Pttg1, Snap25, Cyp2c23, Lepr, Pomc, Slc27a5, C3, Cyp11b1, Azin2, Inppl1, Crhr1, Lipe, Nr1h3, Ank2, Mc2r, Rab15, Tbc1d4, Ddx20, Pdia6, Lnpep, Npy2r, Prkaa2, Sgpp2, Cyp17a1, Lmna,
Helz2, Hint2, a, Mc4r, Sphkap, Npy6r, Xaf1, Pitpna, Pde10a, Pth1r, Kcna3, Npc1, Slc13a1, Esr1, Slc6a4, Bmi1, Cyp11a1, Pik3r2, Col6a1, Lclat1, Cideb, 4931414P19Rik, Gal, Lats1, Cpe,
Tent5d, Dbh, Tacr3, Ercc1, Lhx9, Cdk4, Gip, Sox2, Crebbp, Med1, Itln1, Brs3, Insm2, Htr2c, Samd4, Fzd4, Pgr, Dnajb9, Cux1, Lhcgr, Wwox, Mafa, Foxn1, Trp53, Ren1,
Lcorl, Magel2, Crebrf, Ghrhr, Adcyap1r1, Rps6ka3, Otx2, Plekha1, Mbd5, Arid1b, Tshr, Star, Prl, Zmpste24, Nkx6-3, Slc23a2, Alk, Rapgef3, C2cd5, Vgf, Or4m1, Adig, Abhd15, Cavin1, Afp,
Tacr1, Lhb, Col1a1, Ccdc6, Gpr82, Slc39a14, Ildr2, Six6, Prkn, Bloc1s6, Plin1, Ccdc92, Pmch, Slco1c1, Ndufa1, Cacna1e, Cnr1, Runx2, Socs2, Nr1h4, Mir205hg, P2ry14, Slc30a8, Ap3b1, Nupr1,
Cxcl14, Plaat3, Slc5a2, Cacna1b, Glo1, Sh2b2, Pnmt, Pepd, Rabggta, Prlhr, Ffar3, Cort, Inhba, Acd, Foxl2, Mboat4, Cyp19a1, Npffr1, Sstr5, Rnf180, Apmap, Tnfaip3, Ghsr, Akap5, Mchr1,
Cdkn1b, Pfkm, Sox4, Tcf7l2, Ace, Sirt6, Draxin, Pik3r1, Twsg1, Agpat2, Eif2ak3, Pmm2, Suco, Maged1, Prkar2b, Spp1, Gpr119, Lrfn2, Ndufa13, Clec2d, Crym, Scg3, Mgam, Mogat2, Npepps,
Casr, Ppa1, Sik3, Nr5a2, Kpna1, Fgf23, Paupar, Gch1, Il11, Hap1, Pparg, Duoxa2, Sgpl1, Atp7a, Apoe, Acacb, Crtc3, Cyb5r4, Rps6kb1, Stat5b, Abhd11, Celf6, H6pd, Ggt1, Mpzl3,
Glis3, Rps6, Csf2, Khdrbs1, Slc5a5, Ncor2, Rasgrf1, Cbl, Epas1, Mstn, Ddr2, Nos2, Mrap, Steap4, Lin28a, Gpr39, Pnrc2, Trhr, Slc26a7, Hif1an, Gipr, Eif4ebp1, Adcyap1, Lrig3, Gper1,
Slc4a5, Fshb, Sdc3, Mark4, Slc38a3, Ptpn1, Rims2, Crh, Pde8b, Tbx19, Cyp2j5, Lrp5, Npr1, Hps5, Hip1, Gcm2, Hps3, En1, Gng3, Pik3c2b, Cidec, Nucks1, Adipoq, Nos1, Agrp,
Wnk4, Spr, Mgat4a, Avpr1a, Gckr, Tg, Lep, Foxa3, Cebpb, Fkbp5, Hps4, Pax8, Ptprs, Fto, Cacna1d, Insm1, Tmco1, Frk, Foxa1, Serp1, Lhx4, Gnrhr, Kcnh6, Stat3, Cga,
Fabp1, Insl5, Tlr2, Slc34a1, Guf1, Klb, Fbn1, Tacr2, Pnlip, Slc13a5, Bad, Il10, Sod1, Agt, Creb3, Ddc, E2f1, Tph2, Ncoa3, Kcnj11

Set: MP_DECREASED_HORMONE_LEVEL
reduction in the tissue or circulating concentration of any substance, usually a peptide or steroid, that has a specific metabolic regulatory effect on the activity or behavior of cells expressing a receptor for the hormone
Exact source: MP:0014455
